Set: AP1S2
Species: Homo sapiens
Database: Enrichr library BioPlex 2017
Set type: proteins that physically interact with the named protein or belong to its complex
Resource: http://bioplex.hms.harvard.edu/

Genes (21):
AAGAB AFTPH AP1AR AP1B1 AP1G1 AP1G2 AP1M1 AP1M2 AP2B1 AP2M1 CAV3 CCM2 CLINT1 CORT HEATR5B POTEB PPP6R2 RNF13 STX8 SYNRG VTI1B
